# resistance to chemicals: decreased (boric acid)

Organism: Saccharomyces cerevisiae S288C
Source: Saccharomyces Genome Database phenotype annotations

Genes whose perturbation gives this phenotype (121):
- DUR3 (Dur3p): overexpression, classical genetics PMID:16923078
- PBS2 (mitogen-activated protein kinase kinase PBS2): null, systematic mutation set PMID:22902726
- UPF3 (Upf3p): null, systematic mutation set PMID:22902726
- NAM7 (ATP-dependent RNA helicase NAM7): null, systematic mutation set PMID:22902726
- DRS2 (aminophospholipid-translocating P4-type ATPase DRS2): null, systematic mutation set PMID:22902726
- SPC72 (gamma-tubulin complex subunit SPC72): null, systematic mutation set PMID:22902726
- YGL042C: null, systematic mutation set PMID:22902726
- ERG4 (delta(24(24(1)))-sterol reductase): null, systematic mutation set PMID:22902726
- YNL140C (uncharacterized protein): null, systematic mutation set PMID:22902726
- ORM1 (sphingolipid homeostasis protein ORM1): null, systematic mutation set PMID:22902726
- MBF1 (multiprotein-bridging factor 1): null, systematic mutation set PMID:22902726
- ARP8 (Arp8p): null, systematic mutation set PMID:22902726
- RVS161 (amphiphysin-like protein RVS161): null, systematic mutation set PMID:22902726
- OPI9 (Dubious open reading frame; unlikely to encode a functional protein, based on available experimental and comparative sequence data; partially overlaps the verified ORF VRP1/YLR337C): null, systematic mutation set PMID:22902726
- LSM7 (Sm-like protein LSM7): null, systematic mutation set PMID:22902726
- SNF8 (ESCRT-II subunit protein SNF8): null, systematic mutation set PMID:22902726
- HRB1 (mRNA-binding protein): null, classical genetics, increased sensitivity to elevated levels of boron PMID:37776379
- VPS15 (ubiquitin-binding serine/threonine protein kinase VPS15): null, systematic mutation set PMID:22902726
- IES2 (Ies2p): null, systematic mutation set PMID:22902726
- VPS36 (ESCRT-II subunit protein VPS36): null, systematic mutation set PMID:22902726
- RAD50 (MRX complex DNA-binding subunit): null, systematic mutation set PMID:22902726
- DOA1 (Doa1p): null, systematic mutation set PMID:22902726
- CTR9 (Ctr9p): null, systematic mutation set PMID:22902726
- HOM2 (aspartate-semialdehyde dehydrogenase): null, systematic mutation set PMID:22902726
- TPD3 (protein phosphatase 2A structural subunit TPD3): null, systematic mutation set PMID:22902726
- SLH1 (RNA helicase): null, systematic mutation set PMID:22902726
- VPS45 (Vps45p): null, systematic mutation set PMID:22902726
- SPT4 (transcription elongation factor SPT4): null, systematic mutation set PMID:22902726
- SAC3 (Sac3p): null, systematic mutation set PMID:22902726
- SNF7 (ESCRT-III subunit protein SNF7): null, systematic mutation set PMID:22902726
- ATG14 (Atg14p): null, systematic mutation set PMID:22902726
- SLA2 (Sla2p): null, systematic mutation set PMID:22902726
- LTE1 (mitotic regulator LTE1): null, systematic mutation set PMID:22902726
- VPS24 (ESCRT-III subunit protein VPS24): null, systematic mutation set PMID:22902726
- ARC18 (Arc18p): null, systematic mutation set PMID:22902726
- GON7 (chromatin DNA-binding EKC/KEOPS complex subunit GON7): null, systematic mutation set PMID:22902726
- SLA1 (cytoskeletal protein-binding protein SLA1): null, systematic mutation set PMID:22902726
- THR4 (threonine synthase THR4): null, systematic mutation set PMID:22902726
- RPA34 (DNA-directed RNA polymerase I subunit RPA34): null, systematic mutation set PMID:22902726
- MED2 (Med2p): null, systematic mutation set PMID:22902726
- SHP1 (protein phosphatase regulator SHP1): null, systematic mutation set PMID:22902726
- REF2 (RNA-processing protein REF2): null, systematic mutation set PMID:22902726
- STO1 (Sto1p): null, systematic mutation set PMID:22902726
- VPS34 (phosphatidylinositol 3-kinase VPS34): null, systematic mutation set PMID:22902726
- TRP5 (tryptophan synthase TRP5): null, systematic mutation set PMID:22902726
- MRE11 (MRX complex nuclease subunit): null, systematic mutation set PMID:22902726
- HOG1 (mitogen-activated protein kinase HOG1): null, systematic mutation set PMID:22902726
- RPE1 (ribulose-phosphate 3-epimerase RPE1): null, systematic mutation set PMID:22902726
- GCV3 (glycine decarboxylase subunit H): null, systematic mutation set PMID:22902726
- YJL120W: null, systematic mutation set PMID:22902726
- MOT2 (CCR4-NOT core ubiquitin-protein ligase subunit MOT2): null, systematic mutation set PMID:22902726
- TDH3 (glyceraldehyde-3-phosphate dehydrogenase (phosphorylating) TDH3): null, systematic mutation set PMID:22902726
- MRPL17 (mitochondrial 54S ribosomal protein mL46 MRPL17): null, systematic mutation set PMID:22902726
- PEP3 (tethering complex subunit PEP3): null, systematic mutation set PMID:22902726
- SEM1 (proteasome regulatory particle lid subunit SEM1): null, systematic mutation set PMID:22902726
- GCR1 (transcription regulator GCR1): null, systematic mutation set PMID:22902726
- URE2 (glutathione peroxidase): null, systematic mutation set PMID:22902726
- TPS2 (trehalose-phosphatase TPS2): null, systematic mutation set PMID:22902726
- TAF14 (TATA-binding protein-associated factor TAF14): null, systematic mutation set PMID:22902726
- ATR1 (borate transporter): null, classical genetics PMID:19414602
- UPA1 (putative methyltransferase): null, systematic mutation set PMID:22902726
- RPB4 (DNA-directed RNA polymerase II subunit RPB4): null, systematic mutation set PMID:22902726
- YCL007C: null, systematic mutation set PMID:22902726
- SOD1 (superoxide dismutase SOD1): null, systematic mutation set PMID:22902726
- SAC1 (phosphatidylinositol-3-phosphatase SAC1): null, systematic mutation set PMID:22902726
- HOM3 (aspartate kinase): null, systematic mutation set PMID:22902726
- NUP170 (Nup170p): null, systematic mutation set PMID:22902726
- BRO1 (Bro1p): null, systematic mutation set PMID:22902726
- TPS1 (alpha,alpha-trehalose-phosphate synthase (UDP-forming) TPS1): null, systematic mutation set PMID:22902726
- POP2 (CCR4-NOT core DEDD family RNase subunit POP2): null, systematic mutation set PMID:22902726
- HUR1 (Hur1p): null, systematic mutation set PMID:22902726
- NUP84 (Nup84p): null, systematic mutation set PMID:22902726
- CIK1 (Cik1p): null, systematic mutation set PMID:22902726
- CDC40 (Cdc40p): null, systematic mutation set PMID:22902726
- CHO1 (CDP-diacylglycerol-serine O-phosphatidyltransferase): null, systematic mutation set PMID:22902726
- CLC1 (clathrin light chain CLC1): null, systematic mutation set PMID:22902726
- VPS4 (AAA family ATPase VPS4): null, systematic mutation set PMID:22902726
- LPD1 (dihydrolipoyl dehydrogenase): null, systematic mutation set PMID:22902726
- LSM1 (Lsm1p): null, systematic mutation set PMID:22902726
- PEP5 (tethering complex subunit PEP5): null, systematic mutation set PMID:22902726
- VMA7 (H(+)-transporting V1 sector ATPase subunit F): null, systematic mutation set PMID:22902726
- YNG2 (histone acetyltransferase YNG2): null, systematic mutation set PMID:22902726
- DST1 (transcription elongation factor DST1): null, systematic mutation set PMID:22902726
- SFP1 (zinc-coordinating transcription factor SFP1): null, systematic mutation set PMID:22902726
- ATP1 (F1F0 ATP synthase subunit alpha): null, systematic mutation set PMID:22902726
- YEL045C: null, systematic mutation set PMID:22902726
- CCR4 (CCR4-NOT core exoribonuclease subunit CCR4): null, systematic mutation set PMID:22902726
- RPB9 (DNA-directed RNA polymerase II core subunit RPB9): null, systematic mutation set PMID:22902726
- SPT20 (Spt20p): null, systematic mutation set PMID:22902726
- PFK26 (6-phosphofructo-2-kinase): null, systematic mutation set PMID:22902726
- VPS8 (CORVET complex membrane-binding subunit VPS8): null, systematic mutation set PMID:22902726
- VPS1 (dynamin-like GTPase VPS1): null, systematic mutation set PMID:22902726
- VPS21 (Rab family GTPase VPS21): null, systematic mutation set PMID:22902726
- VMA22 (Vma22p): null, systematic mutation set PMID:22902726
- SRB5 (Srb5p): null, systematic mutation set PMID:22902726
- RSM22 (tRNA methyltransferase RSM22): null, systematic mutation set PMID:22902726
- VPS28 (ESCRT-I subunit protein VPS28): null, systematic mutation set PMID:22902726
- BRE5 (Bre5p): null, systematic mutation set PMID:22902726
- GCR2 (Gcr2p): null, systematic mutation set PMID:22902726
- OCH1 (initiation-specific alpha-1,6-mannosyltransferase): null, systematic mutation set PMID:22902726
- DEP1 (Rpd3L histone deacetylase complex subunit DEP1): null, systematic mutation set PMID:22902726
- RBP95 (RNA-binding ribosome assembly factor RBP95): null, systematic mutation set PMID:22902726
- MNN11 (alpha-1,6-mannosyltransferase): null, systematic mutation set PMID:22902726
- ERG5 (C-22 sterol desaturase): null, systematic mutation set PMID:22902726
- DOA4 (ubiquitin-specific protease DOA4): null, systematic mutation set PMID:22902726
- SIT4 (type 2A-related serine/threonine-protein phosphatase SIT4): null, systematic mutation set PMID:22902726
- SWS2 (mitochondrial 37S ribosomal protein uS13m SWS2): null, systematic mutation set PMID:22902726
- CHC1 (clathrin heavy chain): null, systematic mutation set PMID:22902726
- YGR064W: null, systematic mutation set PMID:22902726
- VPS27 (ESCRT-0 subunit protein VPS27): null, systematic mutation set PMID:22902726
- DAL81 (Dal81p): null, systematic mutation set PMID:22902726
- SPT10 (Spt10p): null, systematic mutation set PMID:22902726
- BUD25 (Bud25p): null, systematic mutation set PMID:22902726
- VPH2 (Vph2p): null, systematic mutation set PMID:22902726
- NAT3 (peptide alpha-N-acetyltransferase complex B subunit NAT3): null, systematic mutation set PMID:22902726
- TAL1 (sedoheptulose-7-phosphate:D-glyceraldehyde-3-phosphate transaldolase TAL1): null, systematic mutation set PMID:22902726
- ROX3 (Rox3p): null, systematic mutation set PMID:22902726
- RPS27B (40S ribosomal protein eS27 RPS27B): null, systematic mutation set PMID:22902726
- BOR1 (Bor1p): null, classical genetics PMID:16923078; null, classical genetics, unable to grow on plates containing boric acid PMID:36837738; null, classical genetics, completely abolishes growth on plates containing boric acid PMID:36837738; 5 more
- STP22 (ubiquitin-binding ESCRT-I subunit protein STP22): null, systematic mutation set PMID:22902726
- SNF5 (Snf5p): null, systematic mutation set PMID:22902726

Parent terms: is a resistance to chemicals: decreased
